fatty acyl-CoA hydrolase activity
Homo sapiens, Harmonizome dataset GO Molecular Function Annotations 2025

Link: http://amigo.geneontology.org/amigo/term/GO:0047617
Set type: molecular function
Association: gene-molecular function associations from curated gene annotations
Measurement: association by literature curation

Genes (22):
ABCD2, ACOT11, ACOT8, ABCD3, THEM5, ACSBG2, CLN5, PLA2G6, ACAA2, ACOT2, BAAT, ABCD1, MBLAC2, ACOT1, THEM4, PPT1, ACOT7, ACOT4, ACOT9, ACOT6, DESI2, ACOT13
